MP:0005607 decreased bleeding time
Mus musculus, Enrichr library MGI Mammalian Phenotype 2017

Set type: genes associated with a phenotype

Genes (9):
Tyrp1 Nt5e Gdf15 Asgr1 Pros1 Mitf Pdlim7 Rgs18 Gpx3
